Curated Gene Ontology annotations of one organism
Evidence codes: ISS sequence or structural similarity

FAD binding (molecular function, GO:0071949)
- NIA1 (Nitrate reductase [NAD(P)H]): enables, ISS

molybdenum ion binding (molecular function, GO:0030151)
- NIA1: enables, ISS

cytoplasm (cellular component, GO:0005737)
- BETV1J (Major pollen allergen Bet v 1-J): located in, ISS

extracellular region (cellular component, GO:0005576)
- P85351 (Peroxidase 5): located in, ISS
- P85335 (Peroxidase 4): located in, ISS
- P85332 (Cationic peroxidase): located in, ISS
- P85331 (Peroxidase 1): located in, ISS
- P85333 (Peroxidase 2): located in, ISS
- P85334 (Peroxidase 3): located in, ISS

Organism: Betula pendula
